Organism: Homo sapiens
Source: MSigDB 2026.2.Hs, GO molecular function

Members (77):
ARR3, BRAP, CASTOR1, CAV1, CD46, CD59, CDKN1A, CER1, CLU, CTNND1, DAND5, DBN1, DDX56, DZIP1, FLNA, FRMD1, FRMD6, FSTL4, GABARAP, GREM1, GREM2, HPSE2, HSPA5, IMPACT, INHA,
INHBA, INSIG1, INSIG2, KIFBP, LAPTM5, LRRC15, LTBP1, MDFI, MGRN1, MICOS10-NBL1, NBL1, NCK1, NFKB1, NFKBIA, NFKBIE, NORAD, PDCD5, PLIN1, PMEPA1, PXN, RBCK1, SAG, SDCBP, SEC14L1, SESN2,
SFN, SMAD6, SMO, SNCA, SPI1, SQSTM1, SRI, STAT3, STK11IP, SUFU, TARBP2, TMC8, TMSB10, TMSB15A, TMSB15B, TMSB15C, TMSB4X, TMSB4Y, TTC36, UPF3A, VOPP1, YWHAB, YWHAE, YWHAG, YWHAZ,
ZNFX1, ZNRD2

Gene set: GOMF_PROTEIN_SEQUESTERING_ACTIVITY
protein sequestering activity
Exact source: GO:0140311
